# Hypotrichosis simplex

Organism: Homo sapiens
Source: Enrichr library Rare Diseases AutoRIF Gene Lists
Set type: genes associated with a disease
Resource: https://amp.pharm.mssm.edu/geneshot/

Genes (23):
AGA, APCDD1, CDSN, COIL, DSG4, HOXC13, ITCH, KRT74, KRT85, KRT86, LIPH, LPA, LPAR4, LPAR6, LRP5, MMUT, REN, RPL21, SNRPE, SNRPF, SNRPN, TGIF1, WNT3A
